Gene list: GOBP_CELLULAR_RESPONSE_TO_ALCOHOL
Species: Homo sapiens
Database: MSigDB 2026.2.Hs, GO biological process
Description: cellular response to alcohol
Exact source: GO:0097306

Members (98):
- OSBPL7 (oxysterol binding protein like 7)
- DEFB104A (defensin beta 104A)
- AKAP8 (A-kinase anchoring protein 8)
- GLRA2 (glycine receptor alpha 2)
- ABCA1 (ATP binding cassette subfamily A member 1)
- DRD2 (dopamine receptor D2)
- AHR (aryl hydrocarbon receptor)
- ADCY2 (adenylate cyclase 2)
- RAP1A (RAP1A, member of RAS oncogene family)
- MIR185 (microRNA 185)
- MIR182 (microRNA 182)
- FBP1 (fructose-bisphosphatase 1)
- CDH1 (cadherin 1)
- KLF9 (KLF transcription factor 9)
- GPLD1 (glycosylphosphatidylinositol specific phospholipase D1)
- PTCH1 (patched 1)
- LANCL2 (LanC like glutathione S-transferase 2)
- GOLPH3 (golgi phosphoprotein 3)
- PTGER2 (prostaglandin E receptor 2)
- SCNN1A (sodium channel epithelial 1 subunit alpha)
- SCNN1G (sodium channel epithelial 1 subunit gamma)
- GNG2 (G protein subunit gamma 2)
- CTNNB1 (catenin beta 1)
- DYNAP (dynactin associated protein)
- HCN2 (hyperpolarization activated cyclic nucleotide gated potassium and sodium channel 2)
- CES1 (carboxylesterase 1)
- CCL7 (C-C motif chemokine ligand 7)
- ADCY3 (adenylate cyclase 3)
- AKR1C3 (aldo-keto reductase family 1 member C3)
- SLC5A5 (solute carrier family 5 member 5)
- IGFBP7 (insulin like growth factor binding protein 7)
- LARP1 (La ribonucleoprotein 1, translational regulator)
- GLRA1 (glycine receptor alpha 1)
- CCL21 (C-C motif chemokine ligand 21)
- SPIDR (scaffold protein involved in DNA repair)
- PRKD1 (protein kinase D1)
- INHBB (inhibin subunit beta B)
- PRKAA1 (protein kinase AMP-activated catalytic subunit alpha 1)
- CTNNA1 (catenin alpha 1)
- CYP7A1 (cytochrome P450 family 7 subfamily A member 1)
- CREB1 (cAMP responsive element binding protein 1)
- ADCY1 (adenylate cyclase 1)
- GNAS (GNAS complex locus)
- LRP6 (LDL receptor related protein 6)
- AKT1 (AKT serine/threonine kinase 1)
- MIR96 (microRNA 96)
- ADAM15 (ADAM metallopeptidase domain 15)
- BTG2 (BTG anti-proliferation factor 2)
- ADCY7 (adenylate cyclase 7)
- XRN1 (5'-3' exoribonuclease 1)
- NFE2L1 (NFE2 like bZIP transcription factor 1)
- SCNN1D (sodium channel epithelial 1 subunit delta)
- GNB1 (G protein subunit beta 1)
- SMO (smoothened, frizzled class receptor)
- BRCA1 (BRCA1 DNA repair associated)
- PTGDR (prostaglandin D2 receptor)
- ADCY5 (adenylate cyclase 5)
- JUP (junction plakoglobin)
- TNFSF4 (TNF superfamily member 4)
- PTGDR2 (prostaglandin D2 receptor 2)
- PTGFR (prostaglandin F receptor)
- SOD2 (superoxide dismutase 2)
- AKR1C2 (aldo-keto reductase family 1 member C2)
- INHBA (inhibin subunit beta A)
- FOXO3 (forkhead box O3)
- SLC23A2 (solute carrier family 23 member 2)
- SCNN1B (sodium channel epithelial 1 subunit beta)
- CFTR (CF transmembrane conductance regulator)
- NEDD8 (NEDD8 ubiquitin like modifier)
- AIFM1 (apoptosis inducing factor mitochondria associated 1)
- GPR155 (G protein-coupled receptor 155)
- PIM3 (Pim-3 proto-oncogene, serine/threonine kinase)
- CYBB (cytochrome b-245 beta chain)
- PNOC (prepronociceptin)
- SPI1 (Spi-1 proto-oncogene)
- HNF1A (HNF1 homeobox A)
- MAP4K1 (mitogen-activated protein kinase kinase kinase kinase 1)
- MIR342 (microRNA 342)
- RAD51 (RAD51 recombinase)
- CYBA (cytochrome b-245 alpha chain)
- ADCY6 (adenylate cyclase 6)
- SFRP1 (secreted frizzled related protein 1)
- LRP8 (LDL receptor related protein 8)
- CCR7 (C-C motif chemokine receptor 7)
- FOS (Fos proto-oncogene, AP-1 transcription factor subunit)
- GNAI1 (G protein subunit alpha i1)
- PTGER4 (prostaglandin E receptor 4)
- DNMT3A (DNA methyltransferase 3 alpha)
- CCL19 (C-C motif chemokine ligand 19)
- UCP1 (uncoupling protein 1)
- ANKRD13C (ankyrin repeat domain 13C)
- BLM (BLM RecQ like helicase)
- DAG1 (dystroglycan 1)
- ADCY8 (adenylate cyclase 8)
- DEFB104B (defensin beta 104B)
- MLC1 (modulator of VRAC current 1)
- MDM2 (MDM2 proto-oncogene)
- SPHK2 (sphingosine kinase 2)
